Cell type: Adipose-derived stromal cell, Adipose tissue
Species: Homo sapiens
Database: CellMarker 2.0
Cell Ontology: CL:0000499
Papers: A population of multipotent CD34-positive adipose stromal cells share pericyte and mesenchymal surface markers, reside in a periendothelial location, and stabilize endothelial networks. Circulation research 2007 (PMID 17967785) | Differentiation of human adipose-derived stem cells into neuron-like cells which are compatible with photocurable three-dimensional scaffolds. Tissue engineering. Part A 2013 (PMID 24251600) | Harvest of superficial layers of fat with a microcannula and isolation of adipose tissue-derived stromal and vascular cells. Aesthetic surgery journal 2014 (PMID 24687265) | Gluteal and abdominal subcutaneous adipose tissue depots as stroma cell source: gluteal cells display increased adipogenic and osteogenic differentiation potentials. Experimental dermatology 2014 (PMID 24689514) | High-Throughput Screening of Surface Marker Expression on Undifferentiated and Differentiated Human Adipose-Derived Stromal Cells. Tissue engineering. Part A 2015 (PMID 26020286)
Tissue: Adipose tissue
Condition: normal

Marker genes (19):
- CD34 (CD34 molecule): experiment (PMID 17967785, 24689514)
- ANPEP (alanyl aminopeptidase, membrane): reported as CD13; experiment (PMID 26020286)
- PECAM1 (platelet and endothelial cell adhesion molecule 1): reported as CD31; experiment (PMID 17967785, 24687265)
- VCAM1 (vascular cell adhesion molecule 1): reported as CD106; experiment (PMID 24689514)
- KLF4 (KLF transcription factor 4): experiment (PMID 24251600)
- ALCAM (activated leukocyte cell adhesion molecule): reported as CD166; experiment (PMID 26020286)
- MYC (MYC proto-oncogene, bHLH transcription factor): reported as c-Myc; experiment (PMID 24251600)
- CD44 (CD44 molecule (IN blood group)): experiment (PMID 24251600, 24689514, 26020286)
- ITGB1 (integrin subunit beta 1): reported as CD29; experiment (PMID 24251600, 26020286)
- ENG (endoglin): experiment (PMID 24251600, 24689514, 26020286)
- POU5F1 (POU class 5 homeobox 1): reported as OCT4; experiment (PMID 24251600)
- SOX2 (SRY-box transcription factor 2): experiment (PMID 24251600)
- TFRC (transferrin receptor): reported as CD71; experiment (PMID 26020286)
- NANOG (Nanog homeobox): experiment (PMID 24251600)
- THY1 (Thy-1 cell surface antigen): reported as CD90; experiment (PMID 24689514, 26020286)
- NT5E (5'-nucleotidase ecto): reported as CD73; experiment (PMID 24689514, 26020286)
- PTPRC (protein tyrosine phosphatase receptor type C): reported as CD45; experiment (PMID 24689514)
- CDH5 (cadherin 5): reported as CD144; experiment (PMID 17967785)
- MME (membrane metalloendopeptidase): reported as CD10; experiment (PMID 26020286)
